Organism: Homo sapiens
Source: Enrichr library Rare Diseases GeneRIF ARCHS4 Predictions
Set type: genes associated with a disease
Resource: https://www.ncbi.nlm.nih.gov/gene/about-generif

Genes (200):
ABCB5, ABCD1, ABR, ADD1, ADGRA2, AEBP1, AKT1, ANGPTL2, ANXA5, APOD, ARAP1, ARFGAP1, ARHGAP31, ARHGEF11, ARHGEF2, ASAH1, ATP2B4, BACE2, BCAN, BIRC7, C10orf90, C6orf89, CABLES1, CD44, CD63,
CD81, CDH19, CDK2, CIC, CLCN7, COL16A1, COL6A1, COL6A2, CRTAP, CSPG4, CTDSP1, CTDSP2, CTNNB1, CTSA, CTSD, CYBRD1, CYGB, CYTH3, DAAM2, DAB2, DCT, DDR2, DENND2B, ECM1, EDNRB,
EMILIN1, EMP1, EPS8, ERBB3, EVC, EXOC3, FAM167B, FARP2, FKBP9, FMN1, FRG2DP, GAK, GAS2L1, GLMP, GNAI2, GNG12, GNS, GPAT4, GPNMB, GPR143, GRAMD4, GSN, H6PD, HMCN1, HMG20B,
HSF4, INPPL1, ITPKB, KANK2, KIF13A, LAMA4, LAMB2, LGALS3BP, LIMS2, LMNA, LRP1, LRP10, LTBP3, LZTS1, MAN2C1, MAP3K11, MAP3K3, MAP3K6, MED15, MELTF, MFSD12, MGAT1, MITF, MLANA, MMP14,
MMP17, MPZ, MVP, MYO15B, MYO1D, MYO5A, MYO9B, NAGLU, NAV2, NBL1, NDST1, NIBAN2, NOTCH2, NUCB1, OCA2, P4HB, PACSIN2, PARVA, PCDHGC3, PDGFRB, PHC2, PLEKHA4, PLEKHO2, PLOD3, PLXNB2,
PLXNB3, PMEL, PMP22, PRRX1, PTPRM, PTPRU, PTTG1IP, PXN, PYGB, QKI, RAB32, RAB38, RAB5B, RGL2, RHBDF1, RHOQ, ROPN1B, RPS6KA2, RUSF1, S100B, SASH1, SBNO2, SCARB2, SCARF2, SELENON,
SERPINE2, SGK1, SH3PXD2B, SIRPA, SLC16A6, SLC1A4, SLC24A5, SLC45A2, SNAI2, SNX1, SNX33, SORT1, SOX10, SPARC, SRPX, ST3GAL4, ST6GALNAC2, STAT2, STAT6, STOM, TANC1, TBC1D16, TBC1D2B, TEKTIP1, TFAP2A,
THBS2, TIMP2, TLN1, TMEM127, TMEM248, TNFRSF14, TNFRSF1A, TNS2, TNS3, TPP1, TRAK2, TRIM51, TRPM1, TTYH3, TYR, TYRP1, UAP1L1, UBL3, UCN2, VAT1, VIM, WDR81, ZCCHC24, ZSWIM8, ZYX

Gene list: Piebaldism
